# C21-steroid hormone metabolic process

Organism: Macaca mulatta
Source: Gene Ontology annotations
Aspect: biological process
Evidence codes: IBA biological aspect of ancestor; IEA electronic annotation

The chemical reactions and pathways involving C21-steroid hormones, steroid compounds containing 21 carbons which function as hormones.

Genes annotated directly (4):
- CYP11A1 (cytochrome P450 family 11 subfamily A member 1): involved in, IEA
- HSD17B10 (hydroxysteroid 17-beta dehydrogenase 10): involved in, IEA
- AKR1D1 (aldo-keto reductase family 1 member D1): involved in, IEA
- HSD3B1 (hydroxy-delta-5-steroid dehydrogenase, 3 beta- and steroid delta-isomerase 1): involved in, IBA

Further genes annotated to more specific terms (13):
TSPO LOC711440 CYP11B2 CYP17A1 CACNA1H CYP11B1 DHRS9 STAR AKR1C2 EDNRB CYP46A1 CYP21A2 AKR1C1

Identifier: GO:0008207
Synonyms: C21-steroid hormone metabolism
Parent terms: is a steroid metabolic process; is a hormone metabolic process
Child terms with annotated genes: C21-steroid hormone biosynthetic process (7); aldosterone metabolic process (4); progesterone metabolic process (8)
